# HOXA5 (homeobox A5)

Organism: Homo sapiens
Source: ChEA3 tissue library, prostate
Content: genes co-expressed with the factor in samples of this tissue

Co-expressed genes (300):
CTD-2135J3.4, UGT1A6, RAI14, ARL4D, TBC1D2, SLC1A3, AKIRIN2, CTB-60B18.23, NOTCH1, SIRPA, KLK5, TKT, PKN3, DAB2IP, CCNJL, IFITM10, SLC9A3, STX10, NTF4, FBXO2, SLC18B1, SLC7A5, PLK2, CDKN2B, CHADL,
IER5, TFCP2L1, ITGB6, HOXA7, CORO6, RP1-302G2.5, RP11-295K3.1, FZD10, RP11-736N17.9, OSBPL3, STX11, CGB7, HOXD11, ANXA8L1, SERPINB13, SCPEP1, MMP14, DDR1, CCHCR1, PRRT4, HNRNPAB, CDKN2A, C6orf136, PITX1, OPN1SW,
ATP13A5, FAM50B, BAG1, ACTN4, INAFM1, SLC4A11, B4GALT1, LHB, FGF17, INPP1, S1PR5, BNIP3P11, GTF2H4, CTB-60B18.22, FOXC2, RP4-756H11.5, PCBP1, PPP1R13L, CALML3, TBC1D22B, NACC1, HOXA3, PKLR, ALDH3A1, TPBG,
HNRNPA0, AC003682.17, HOMER3, CYP1A1, LIPI, AC005682.6, AGER, CDH24, DOK3, SLX1A, UNC5CL, SDC4, SORCS2, AIFM3, INTS4P2, IRX3, JAG2, SEPTIN8, TFAP2A, WBP1LP2, MOB3B, CCM2, IGSF3, PPIC, AC004985.12,
CENPW, CDH3, TBX18, KATNA1, MARCKS, GPR68, CTD-2105E13.6, RPL5P19, NPM2, ERF, INPP5E, TUSC1, FAT2, LPAR5, MCUB, C1QTNF5, PNLDC1, PGAM2, PPP1R18, GPANK1, HEG1, PAQR9, FGF11, AJUBA, P4HA2,
RP3-347M6.1, ALS2CL, RARG, LIG1, TRIM15, BAK1, THOC3, HMCES, TRMT1, UBALD2, LRRC8A, SFN, RAC1, GUCA1B, AC008592.3, HOXD9, YBX2, COMMD2, SRRM3, AKR1B10, MRPL14, RP11-59O2.1, TTC7A, ANXA8, APOM,
DYNC2I2, GCK, CETN4P, INO80B, BICD2, NCF1C, RP11-365F18.1, AC069282.6, GNRH1, NTN4, TSPO2, FANCE, SLC2A1, CCT6A2P, CTC-224D3.1, ILRUN, DEFA8P, PRRT1, C7orf25, SERPINB1, CYBA, TMEM171, SPHK1, DUT, HK3,
FOXQ1, RP11-116B13.1, OSBP2, CLCN1, ST6GALNAC2, RPS12, CREG1, TRBV6-5, TRIM10, BAX, RCCD1, KGD4, TMEM237, SNCA, AKR1C2, KBTBD2, ITLN1, UBE2D2, WIPI2, H2AZ2, PSMB9, PCMT1, PCARE, STK38, ZBTB2,
MCM5, PLCD3, CTSD, CPA4, HOXA2, POLD1, RHAG, ELF4, DLL1, SH3BP1, CARD10, TPT1P5, RP1-199J3.5, HOXA1, TRIM29, ACTBP8, NRM, WDR91, NME8, LY75-CD302, ZUP1, TMEM63B, ESPN, GPSM3, AKR1C3,
TREML3P, NFIX, IGF2BP3, REEP4, MEX3D, ARL4C, TRBV19, RNF44, RP11-652G5.2, PXDC1, ZNF815P, TMEM217, CARD17P, IER2, TNFAIP2, LY6E, AC114812.5, TRIM50, UBE2B, AC010733.5, CCDC28A, MALSU1, MKRN1, TMCC2, SSH3,
SCNN1A, MGAM, HSPA8P15, ABC7-481722F1.1, ADIPOR1, RALA, RPL21P44, RP11-251G23.2, CAMP, TAP2, DLX4, CLTB, LMO1, NCR3, HSPB1P1, SH2B2, RP11-989E6.13, BMP1, TREML1, LY6G6F, TRIP6, HS3ST5, PPBP, CLEC5A, CCL26,
PRPH2, TMEM243, GPR87, PIM1, UGT3A2, SOX7, CNOT6LP1, EPHB2, AL672296.1, RP11-460N20.7, TMEM242, NGB, AC018641.7, ZNF385A, AKR1C1, SIAH2, NECTIN1, SMCO1, HSPA1L, TMIE, EPS8L2, RPS27A, DOK2, LTB, GIMAP1-GIMAP5
